Organism: Mus musculus
Source: Gene Ontology annotations
Aspect: molecular function
Evidence codes: IEA electronic annotation; ISO sequence orthology

Genes annotated directly (2):
- Ccdc6 (coiled-coil domain containing 6): enables, IEA; ISO
- Chic2 (cysteine-rich hydrophobic domain 2): enables, IEA; ISO

Further genes annotated to more specific terms (22):
- Akap13 (A kinase anchor protein 13)
- Cul1 (cullin 1)
- Cul2 (cullin 2)
- Cul3 (cullin 3)
- Cul4a (cullin 4A)
- Cul4b (cullin 4B)
- Cul5 (cullin 5)
- Cul7 (cullin 7)
- Ddb1 (damage specific DNA binding protein 1)
- Dusp19 (dual specificity phosphatase 19)
- Iqgap1 (IQ motif containing GTPase activating protein 1)
- Ksr1 (kinase suppressor of ras 1)
- Ksr2 (kinase suppressor of ras 2)
- Map2k1 (mitogen-activated protein kinase kinase 1)
- Map2k2 (mitogen-activated protein kinase kinase 2)
- Mapk8ip1 (mitogen-activated protein kinase 8 interacting protein 1)
- Mapk8ip2 (mitogen-activated protein kinase 8 interacting protein 2)
- Mapk8ip3 (mitogen-activated protein kinase 8 interacting protein 3)
- Pxn (paxillin)
- Sh3rf1 (SH3 domain containing ring finger 1)
- Skp1 (S-phase kinase-associated protein 1)
- Spag9 (sperm associated antigen 9)

GO term: protein complex scaffold activity
A structural molecule activity of a protein-containing complex component that serves to hold the complex together. Protein complex scaffolds are integral members of complexes.
Identifier: GO:0140378
Synonyms: protein-complex scaffolding activity; protein-containing complex scaffold activity
Parent terms: is a structural molecule activity
Child terms with annotated genes: MAP kinase scaffold activity (13); ubiquitin ligase complex scaffold activity (9)
